Organism: Schizosaccharomyces pombe
Source: Gene Ontology annotations
Aspect: molecular function
Evidence codes: IDA direct assay

Genes annotated directly (1):
- wpl1 (WAPL family protein): enables, IDA (part of mitotic sister chromatid cohesion) PMID:26687354

GO term: ATP-dependent protein binding
Binding to a protein or protein complex using energy from ATP hydrolysis.
Identifier: GO:0043008
Parent terms: is a protein binding
